glycoprotein metabolic process
Rattus norvegicus, Gene Ontology annotations

The chemical reactions and pathways involving glycoproteins, a protein that contains covalently bound glycose (i.e. monosaccharide) residues; the glycose occurs most commonly as oligosaccharide or fairly small polysaccharide but occasionally as monosaccharide.

Identifier: GO:0009100
Synonyms: glycoprotein metabolism
Parent terms: is a protein metabolic process; is a carbohydrate derivative metabolic process
Child terms with annotated genes: proteoglycan metabolic process (93); glycoprotein catabolic process (40); protein deglycosylation (4); glycoprotein biosynthetic process (265); elastin metabolic process (5)
Aspect: biological process
Further genes annotated only to more specific terms: 310
Evidence codes: IBA biological aspect of ancestor; IEA electronic annotation; ISO sequence orthology

Genes annotated directly (2):
- St8sia3 (ST8 alpha-N-acetyl-neuraminide alpha-2,8-sialyltransferase 3): involved in, IEA; ISO
- Oga (O-GlcNAcase): involved in, IBA

Genes annotated directly: involved in, ISO (5):
St8sia6 St6galnac6 St6galnac3 Erp44 Pcsk6

Genes annotated directly: acts upstream of or within, ISO (7):
Man1a2, Asgr2, Naglu, Porcn, Large1, Gmppa, Mfsd8
